GO term: propylene metabolic process
Species: Homo sapiens
Database: Gene Ontology annotations
Description: The chemical reactions and pathways involving propylene, an alkene produced by catalytic or thermal cracking of hydrocarbons or as a by-product of petroleum refining. It is used mainly in the preparation of alkylates for gasoline and in the production of polypropylene, acrylonitrile, propylene oxide and a number of other industrial chemicals.
Identifier: GO:0018964
Synonyms: propylene metabolism
Parent terms: is a xenobiotic metabolic process; is a olefin metabolic process
Aspect: biological process
Evidence codes: ISS sequence or structural similarity

Genes annotated directly (1):
- GRIN1 (glutamate ionotropic receptor NMDA type subunit 1): involved in, ISS (occurs in hippocampal neuron)
